Organism: Homo sapiens
Source: CellMarker 2.0
Tissue: Embryonic Kidney
Condition: normal

Marker genes (4):
- CD34 (CD34 molecule): experiment (PMID 31303547)
- PECAM1 (platelet and endothelial cell adhesion molecule 1): reported as CD31; experiment (PMID 31303547)
- KDR (kinase insert domain receptor): experiment (PMID 31303547)
- SOX17 (SRY-box transcription factor 17): experiment (PMID 31303547)

Cell type: Endothelial cell, Embryonic Kidney
Cell Ontology: CL:0000115
Papers: Generation of Human PSC-Derived Kidney Organoids with Patterned Nephron Segments and a De Novo Vascular Network. Cell stem cell 2019 (PMID 31303547)
